positive regulation of somatic stem cell population maintenance
Mus musculus, Gene Ontology annotations

Any process that activates or increases the frequency, rate or extent of somatic stem cell population maintenance.

Identifier: GO:1904674
Synonyms: up regulation of somatic stem cell population maintenance; up-regulation of somatic stem cell population maintenance; upregulation of somatic stem cell population maintenance
Parent terms: is a positive regulation of stem cell population maintenance; is a regulation of somatic stem cell population maintenance
Regulates: positively regulates somatic stem cell population maintenance
Aspect: biological process
Evidence codes: IMP mutant phenotype

Genes annotated directly (2):
- Trp63 (transformation related protein 63): involved in, IMP PMID:25655704
- Lbh (limb-bud and heart): involved in, IMP PMID:25655704
